GO term: positive regulation of blood vessel branching
Species: Rattus norvegicus
Database: Gene Ontology annotations
Description: Any process that activates or increases the frequency, rate or extent of blood vessel branching.
Identifier: GO:1905555
Synonyms: positive regulation of branching involved in blood vessel morphogenesis; up regulation of branching involved in blood vessel morphogenesis; up regulation of patterning of blood vessels; up-regulation of branching involved in blood vessel morphogenesis; up-regulation of patterning of blood vessels; upregulation of branching involved in blood vessel morphogenesis
Parent terms: is a positive regulation of angiogenesis; is a positive regulation of morphogenesis of an epithelium; is a regulation of blood vessel branching
Regulates: positively regulates branching involved in blood vessel morphogenesis
Aspect: biological process
Evidence codes: IEA electronic annotation; ISO sequence orthology; ISS sequence or structural similarity

Genes annotated directly (6):
- Abl1 (ABL proto-oncogene 1, non-receptor tyrosine kinase): involved in, IEA; ISO
- Ctnnb1 (catenin beta 1): involved in, ISO
- Fgf2 (fibroblast growth factor 2): involved in, IEA; ISO
- Mdk (midkine): involved in, ISS; IEA; ISO
- Sirt6 (sirtuin 6): involved in, ISO
- Vegfa (vascular endothelial growth factor A): involved in, ISO
